Organism: Homo sapiens
Source: Harmonizome dataset NURSA Protein-Protein Interactions
Set type: interacting protein
Association: protein-protein associations by co-occurrence of proteins in complexes recovered using IP-MS
Measurement: protein complex by immuno-precipitation followed by mass spectrometry

Genes (2):
THOC1, THOC6

Set: THOC3
THO complex 3. This gene encodes a component of the nuclear THO transcription elongation complex, which is part of the larger transcription export (TREX) complex that couples messenger RNA processing and export. In humans, the transcription export complex is recruited to the 5'-end of messenger RNAs in a splicing- and cap-dependent manner. Studies of a related complex in mouse suggest that the metazoan transcription export complex is involved in cell differentiation and development. A pseudogene of this gene has been defined on chromosome 5. [provided by RefSeq, May 2013] (NCBI Entrez Gene Database, 84321)
Link: http://www.ncbi.nlm.nih.gov/gene/84321
